# Anemia, Megaloblastic

Organism: Homo sapiens
Source: Harmonizome dataset CTD Gene-Disease Associations
Set type: disease
Association: gene-disease associations by manual literature curation
Measurement: association by literature curation

Genes (68):
TCN1, DHFR, TCN2, MAOB, ABCG2, ABCB1, TP53, CDKN1A, IL6, IL1B, CAT, CYP3A4, CCL2, NOS2, MMP3, ABCC1, F2, TGFB1, H2AX, NR3C1, MYC, ABCC2, HMOX1, IFNG, SERPINE1,
TNF, CYP4A11, EDNRB, FOS, ALB, SLC22A7, DDIT3, SERPINC1, CASP3, UNG, CDC6, BCL2L1, BAX, GSTP1, VCAM1, SLC3A2, PCNA, ODC1, HIF1A, TNFRSF11B, GPX2, IL1A, HSPB1, GSTA1, IL2,
CCNG1, ASNS, NQO1, BCL2, IGF1, RELA, EPHX1, CDK2, MAGED1, EPRS1, F3, PRKAG2, BDNF, MGMT, GSR, ATM, GPX1, ASS1

Link: http://ctdbase.org/detail.go?type=disease&acc=MESH:D000749
